NEK8 (NIMA related kinase 8)
Homo sapiens, KEA3, The Kinase Library library

Content: substrates predicted from peptide-array kinase motifs

Predicted substrates (915):
ABCA8, ABCB1, ABCC9, ABCF2, ABHD11, ABR, ACIN1, ADAR, ADARB1, ADCY2, ADCY5, ADD1, ADGRA2, ADRA1A, ADRA1D, ADRB2, AFAP1L1, AFAP1L2, AFDN, AGMO, AGO2, AHCTF1, AHNAK, AICDA, AKAP12,
AKAP13, AKAP5, AKAP6, AKAP8, AMOTL2, ANAPC1, ANAPC5, ANK2, ANK3, ANKRD33B, ANLN, ANXA1, ANXA6, AP1M1, AP1M2, AP3D1, APOBEC3B, APTX, AQP9, ARAP3, ARF1, ARF3, ARF4, ARFGEF2, ARHGAP18,
ARHGAP21, ARHGAP35, ARHGAP39, ARHGAP45, ARHGAP9, ARHGDIA, ARHGEF11, ARHGEF2, ARHGEF5, ARL6IP4, ARMC1, ARPC4, ARPC4-TTLL3, ARVCF, ASMTL, ATAD2, ATF2, ATG4B, ATIC, ATM, ATP11A, ATP8B1, ATP8B2, ATRIP, ATRX,
ATXN3, ATXN7, AURKB, AURKC, AVEN, BABAM1, BAD, BAG6, BAHD1, BAIAP2L1, BANF1, BAP1, BCL11B, BDP1, BEND3, BIRC5, BLM, BLTP2, BLVRA, BMPER, BMS1, BNIP3, BOD1L1, BORA, BRAF,
BRCA1, BRCA2, BTK, BUD13, BUD23, CABIN1, CABLES1, CACNA1B, CAD, CAMK2A, CAMK2B, CAMK2D, CAMLG, CAMSAP2, CAPN1, CAPN2, CARD14, CARD9, CARHSP1, CASKIN1, CASP3, CASP7, CASR, CBL, CBX3,
CCDC8, CCDC85C, CCNH, CD226, CD28, CD6, CD7, CDC16, CDC25B, CDC42BPA, CDC42EP1, CDC42EP4, CDCA3, CDCA5, CDCA7, CDK11A, CDK11B, CDK13, CDK17, CDKN1A, CDKN1B, CDKN2A, CDR2L, CENPA, CENPC,
CENPF, CENPK, CENPT, CEP131, CEP135, CEP170, CEP55, CETN2, CFL1, CHAF1B, CHCHD3, CHD1, CHD1L, CHERP, CIC, CIRBP, CISD2, CKAP2, CLCN1, CLCN7, CLIC1, CLINT1, CLK2, CLK3, CMKLR1,
CNOT12, CORO1A, CORO1B, CREBBP, CRTC3, CSPG4, CTNNA1, CTNNB1, CUX1, CXADR, CYBRD1, CYFIP1, CYP2E1, CYP3A4, CYTH2, CYTH3, DAPK1, DAPK3, DAPP1, DBN1, DCK, DDX20, DDX27, DDX3X, DDX56,
DEF6, DENND1A, DENND1B, DENND4B, DEPTOR, DES, DGAT1, DGKG, DIAPH1, DIDO1, DIP2A, DIP2B, DIP2C, DKC1, DLC1, DLG1, DLG5, DMWD, DNAJC5, DOCK10, DOCK2, DOCK6, DOCK7, DOCK8, DPYSL2,
DRD2, DSN1, DSP, DUOX1, DVL3, DYNC1H1, DYRK2, EBNA1BP2, ECE1, ECT2, EDF1, EEF1G, EEF2K, EEPD1, EFCAB14, EFR3A, EFR3B, EGFR, EIF2AK2, EIF2S2, EIF3A, EIF3E, EIF3F, EIF4B, EIF4E,
EIF5B, ELOA, EMD, EMSY, ENAH, EP400, EPB41, EPB41L4B, EPN1, EPS8, EPS8L1, EPS8L2, ERBB2, ERCC6L, ERG, ESPL1, EVI2A, EXOC1, EZR, FAM169A, FAM219A, FARP2, FAT1, FCGR2A, FCHSD2,
FERMT3, FGD6, FGG, FHDC1, FHIP1B, FHOD1, FKBP15, FLNA, FLNC, FMNL2, FMNL3, FOXG1, FOXJ3, FRAS1, FRK, FRMD4B, FRMD8, FRYL, FXYD1, FYN, GABBR1, GABRB2, GABRB3, GAREM1, GAS2L1,
GATA2, GEMIN8, GIPC1, GIPC3, GIT1, GIT2, GMNN, GMPR2, GMPS, GNA15, GNAZ, GOLGA4, GOLGB1, GPATCH2L, GPKOW, GPSM2, GRB2, GRIA1, GRIK2, GRIN1, GTSE1, H3C1, H3C10, H3C11, H3C12,
H3C2, H3C3, H3C4, H3C6, H3C7, H3C8, HASPIN, HAUS8, HBS1L, HDAC4, HDAC5, HEPH, HERC1, HMBOX1, HOOK2, HOXA9, HPS5, HRH1, HSP90AB1, HSP90B1, HSPA4, HSPB1, IL16, IL2RA, IL9R,
ILK, IMMT, INF2, INPP5D, INTS3, IQGAP2, IRF2BPL, IRF4, IRS1, ITCH, ITGB4, JAK1, JAKMIP1, JARID2, JMJD1C, JPH1, JUNB, JUP, KANSL1, KAT2A, KAT7, KCNH2, KCNJ12, KCNJ5, KCNK12,
KCNK3, KCNQ1, KCNQ2, KCNQ3, KCNQ5, KCTD10, KCTD3, KDM1A, KHDRBS1, KIAA1143, KIAA1671, KIF14, KIF20A, KIF2C, KIF3A, KIF4A, KLC2, KLF10, KLF5, KMT2A, KNL1, KPNA3, KPNA6, KRI1, KRT18,
LAD1, LARP1, LASP1, LATS1, LATS2, LDHA, LDHAL6A, LDHB, LDHC, LETM1, LIMA1, LIMK2, LIMS1, LLGL1, LLGL2, LMBRD2, LMNA, LMNB2, LMO7, LPAR1, LPP, LRBA, LRCH1, LRCH2, LRP2,
LRRFIP1, LRRK2, LSM6, LTB4R, LUC7L2, LUZP1, MAD1L1, MAGEA11, MAP1B, MAP1LC3B, MAP3K1, MAP3K11, MAP3K20, MAP3K21, MAP3K3, MAP3K7, MAP4K2, MAP4K4, MAP7D3, MAPKAP1, MAPT, MARCHF7, MARCKSL1, MARK3, MASTL,
MC1R, MC4R, MCL1, MCM2, MDM4, MELK, MEPCE, METAP2, MICALL1, MID1, MIDEAS, MIGA2, MINK1, MISP3, MKI67, MKNK2, MOB1A, MOB1B, MOB3A, MORC3, MRE11, MSL3, MSN, MSX2, MTCL2,
MTMR10, MYBPC2, MYBPC3, MYBPH, MYH1, MYH13, MYH2, MYH3, MYH4, MYH6, MYH7, MYH8, MYH9, MYL9, MYO10, MYO18A, MYO1E, MYO3A, MYO9B, NAMPT, NAT10, NAV2, NCAPH2, NCF1, NCF4,
NDUFB1, NECTIN4, NELFE, NEMF, NEO1, NES, NFE2L2, NFKB2, NGFR, NHERF1, NHSL3, NIN, NKTR, NKX3-1, NLGN4X, NME2, NOB1, NOS3, NOX5, NRG1, NSFL1C, NSUN2, NUAK1, NUFIP2, NUMA1,
NUMB, NUMBL, NUP35, NUP93, OBI1, OBSCN, OGG1, ORAI1, OSBPL3, OSBPL8, OXR1, PA2G4, PACSIN2, PALB2, PALM2AKAP2, PALS1, PARK7, PARP4, PASK, PC, PDCD11, PDE4A, PDE4B, PDE4C, PDE4D,
PDE4DIP, PDGFRA, PDHA1, PDHA2, PDLIM2, PDLIM5, PDXDC1, PEAR1, PEBP1, PELP1, PFKFB2, PFN1, PHIP, PI4KA, PIGB, PIK3AP1, PIK3C2A, PIK3CG, PIK3R1, PIKFYVE, PIMREG, PINX1, PIP5K1C, PKM, PKN1,
PKN2, PKN3, PKP1, PKP4, PLD1, PLD2, PLEK, PLEK2, PLEKHA3, PLEKHA5, PLEKHG1, PLEKHM2, PLEKHN1, PLK1, PLPP7, PNP, PNPO, POF1B, POLDIP2, POLR1G, POLR2E, POU2F1, POU2F2, POU2F3, PPARGC1A,
PPHLN1, PPIL4, PPM1H, PPP1R12A, PPP1R12C, PPP2R5D, PRAM1, PRICKLE1, PRICKLE3, PRKCA, PRKCD, PRKCH, PRKCQ, PRKD1, PRKD2, PRKD3, PRKDC, PRM2, PRP4K, PRPS1, PRPS2, PRR15, PRRC2C, PRUNE2, PSEN1,
PTDSS1, PTEN, PTGDR2, PTH1R, PTK2, PTMA, PTPN12, PTPN14, PTPN23, PTPN5, PTPRA, PUM2, PYM1, RAB11FIP1, RAB3A, RAB3B, RAB3C, RAB3D, RAB3GAP1, RAB44, RAC1, RAC2, RAC3, RACGAP1, RACK1,
RAD51, RAD54B, RAF1, RAI1, RAI14, RALGAPA2, RANBP10, RANBP2, RAPGEF2, RAPH1, RASA1, RASA4, RASA4B, RASAL2, RASAL3, RASGRP1, RASGRP2, RASGRP3, RASSF1, RB1, RB1CC1, RBL2, RBM14, RBM15B, RBM34,
RBMX, RCN2, RDX, REEP2, REEP3, REEP4, RELA, REPS1, RET, REV3L, RFX7, RGL2, RGPD1, RGPD2, RGPD3, RGPD4, RGS13, RGS18, RGS9, RHBDD1, RHBDF2, RHPN2, RICTOR, RIF1, RIPOR2,
RND3, RNF123, ROCK1, RPL15, RPL18, RPL28, RPL4, RPL5, RPS14, RPS27, RPS27L, RPS28, RRAD, RRP15, RTTN, S1PR1, S1PR4, SACK1B, SACK1H, SAFB, SAFB2, SAMD14, SAPCD2, SASH1, SATB1,
SAV1, SBF1, SCAF1, SCAMP4, SCN1A, SCNM1, SDHA, SEC16A, SEMA4D, SENP1, SENP3, SEPHS1, SEPTIN2, SETD1A, SETD2, SETMAR, SF3B1, SFMBT1, SFPQ, SH3PXD2A, SHC1, SHOC2, SIK3, SIT1, SLAIN1,
SLC12A1, SLC12A2, SLC12A5, SLC12A8, SLC18A2, SLC20A1, SLC25A3, SLC38A4, SLC3A2, SLC44A2, SLC45A4, SLC49A4, SLC4A1AP, SLC6A3, SLC6A4, SLC7A2, SLC9A3, SLX4, SMAD4, SNAI2, SNAP23, SNAP25, SNRNP70, SNRPA1, SNUPN,
SNW1, SOCS6, SOX7, SOX9, SP100, SPEN, SPIN1, SPN, SPNS1, SRC, SRCAP, SRF, SRRM2, SRSF10, SRSF2, SRSF7, SRSF8, SSH2, SSRP1, SSTR2, SSX2IP, STAG2, STARD10, STEAP1, STK10,
STK24, STK25, STK26, STK3, STK38, STK38L, STK39, STK4, SUDS3, SUN1, SUN2, SUPT16H, SV2B, SYNM, SYT6, SYTL4, TACSTD2, TANC1, TANC2, TAOK1, TAOK2, TAOK3, TAP1, TARDBP, TARS1,
TBC1D1, TBC1D10C, TBC1D4, TBC1D5, TBL1X, TCEAL1, TCF12, TGM1, TGM2, THRAP3, TICRR, TIRAP, TJP2, TLR6, TMC6, TMEM169, TMOD1, TNFRSF1A, TNIK, TNKS, TNRC6B, TNS1, TOP1, TOP1MT, TOPBP1,
TOPORS, TOR1AIP1, TOX4, TP53, TPD52L2, TPX2, TRA2B, TRIM24, TRIOBP, TRIP10, TRIP12, TRMT10A, TRPC3, TRPM7, TRPM8, TRPV4, TRPV6, TSPYL2, TTC7A, TTF1, TTN, TUBA1A, TUBA1B, TUBA1C, TUBA3C,
TUBA3D, TUBA3E, TWIST1, TYRO3, UBE2O, UBXN1, UBXN7, UFD1, USP9X, UTP15, UTP25, UVRAG, VAMP5, VAMP7, VCL, VCP, VDR, VPS13D, VPS37B, VPS72, VRK2, VTN, WASHC2A, WASHC2C, WDR11,
WDR62, XK, XRCC4, YBX3, YES1, ZAP70, ZBTB2, ZBTB21, ZC3HAV1, ZCCHC17, ZDHHC8, ZNF106, ZNF407, ZNF79, ZZEF1
